# Chromosome 15

Organism: Homo sapiens
Source: miEAA, miRBase Chromosomes mature

microRNAs (90):
- hsa-miR-9-5p
- hsa-miR-6881-3p
- hsa-miR-1282
- hsa-miR-8067
- hsa-miR-11181-3p
- hsa-miR-7-2-3p
- hsa-miR-1233-3p
- hsa-miR-3118
- hsa-miR-5009-5p
- hsa-miR-1266-3p
- hsa-miR-4712-5p
- hsa-miR-190a-5p
- hsa-miR-147b-5p
- hsa-miR-3174
- hsa-miR-1469
- hsa-miR-2116-3p
- hsa-miR-4312
- hsa-miR-4513
- hsa-miR-627-5p
- hsa-miR-6882-5p
- hsa-miR-9-3p
- hsa-miR-1272
- hsa-miR-7973
- hsa-miR-549a-5p
- hsa-miR-1302
- hsa-miR-4510
- hsa-miR-4311
- hsa-miR-4515
- hsa-miR-4313
- hsa-miR-3942-3p
- hsa-miR-11181-5p
- hsa-miR-5701
- hsa-miR-4508
- hsa-miR-4714-3p
- hsa-miR-5009-3p
- hsa-miR-1233-5p
- hsa-miR-211-3p
- hsa-miR-6766-5p
- hsa-miR-6766-3p
- hsa-miR-12135
- hsa-miR-1276
- hsa-miR-628-3p
- hsa-miR-5094
- hsa-miR-4512
- hsa-miR-4716-3p
- hsa-miR-7-5p
- hsa-miR-4514
- hsa-miR-4716-5p
- hsa-miR-1268a
- hsa-miR-3529-5p
- hsa-miR-548ap-3p
- hsa-miR-4713-5p
- hsa-miR-10393-3p
- hsa-miR-1266-5p
- hsa-miR-4511
- hsa-miR-4715-3p
- hsa-miR-631
- hsa-miR-211-5p
- hsa-miR-10393-5p
- hsa-miR-4310
- hsa-miR-4715-5p
- hsa-miR-7706
- hsa-miR-6882-3p
- hsa-miR-6859-5p
- hsa-miR-422a
- hsa-miR-6881-5p
- hsa-miR-3175
- hsa-miR-628-5p
- hsa-miR-4713-3p
- hsa-miR-629-3p
- hsa-miR-4509
- hsa-miR-4712-3p
- hsa-miR-184
- hsa-miR-147b-3p
- hsa-miR-5572
- hsa-miR-8063
- hsa-miR-1179
- hsa-miR-6859-3p
- hsa-miR-2116-5p
- hsa-miR-627-3p
- hsa-miR-3942-5p
- hsa-miR-549a-3p
- hsa-miR-6085
- hsa-miR-190a-3p
- hsa-miR-548ap-5p
- hsa-miR-4714-5p
- hsa-miR-630
- hsa-miR-626
- hsa-miR-3529-3p
- hsa-miR-629-5p
